# carbon metabolism/skin element iModulon

Organism: Bacillus subtilis 168
Source: iModulonDB, dataset modulome
Method: independent component analysis of an RNA expression compendium
Expression variance explained: 1.95%

Member genes:
- glnT (BSU_02420): glutamine transporter (proton symport) [Amino acid transport and metabolism]
- glsA (BSU_02430): glutaminase [Amino acid transport and metabolism]
- ycbC (BSU_02460): 5-dehydro-4-deoxyglucarate dehydratase [Amino acid transport and metabolism]
- ycbE (BSU_02480): galactarate/glucarate transporter in (proton symport) [Carbohydrate transport and metabolism]
- ycbF (BSU_02490): glucarate dehydratase [Cell wall/membrane/envelope biogenesis]
- ycbH (BSU_02510): galactarate dehydratase [Carbohydrate transport and metabolism]
- ycgI (BSU_03120): unknown [Function unknown]
- gerKA (BSU_03700): nutrient receptor [Amino acid transport and metabolism]
- yclI (BSU_03740): [SW|ABC transporter] (membrane protein) [Defense mechanisms]
- gabT (BSU_03900): gamma-aminobutyrate transaminase [Amino acid transport and metabolism]
- ydaK (BSU_04280): general stress protein [Signal transduction]
- ydaL (BSU_04290): unknown [Function unknown]
- ydaM (BSU_04300): unknown [Cell wall/membrane/envelope biogenesis]
- mutT (BSU_04330): antimutator protein [Replication, recombination and repair]
- ydcF (BSU_04750): unknown
- ydfC (BSU_05360): unknown [Amino acid transport and metabolism]
- ydzP (BSU_05408): unknown
- gmuB (BSU_05810): glucomannan-specific lichenan-specific [[category|SW 1.2.2|PTS]], EIIB component [Carbohydrate transport and metabolism]
- gmuA (BSU_05820): glucomannan-specific lichenan-specific [[category|SW 1.2.2|PTS]], EIIA component [Carbohydrate transport and metabolism]
- gmuC (BSU_05830): glucomannan-specific lichenan-specific [[category|SW 1.2.2|PTS]], EIIC component [Carbohydrate transport and metabolism]
- gmuD (BSU_05840): phospho-beta-mannosidase
- iolT (BSU_06230): major transporter for inositol [Intracellular trafficking and secretion]
- ydzX (BSU_06319): unknown
- yesE (BSU_06870): unknown [Function unknown]
- yesK (BSU_06930): unknown
- rhiL (BSU_06970): rhamnose oligosaccharide [SW|ABC transporter] [Carbohydrate transport and metabolism]
- rhiF (BSU_06980): rhamnose oligosaccharide [SW|ABC transporter] [Carbohydrate transport and metabolism]
- rhiG (BSU_06990): rhamnose oligosaccharide [SW|ABC transporter] [Inorganic ion transport and metabolism]
- rhiN (BSU_07000): galacturonyl hydrolase, catalyses intracellular degradation of disaccharides generated by [[protein|217BAA94FB926CDA7CA8800BC6B08371792CEE31]] [Function unknown]
- rhgR (BSU_07010): transcriptional activator of the rhamnogalacturonan operon [Transcription]
- yesT (BSU_07020): rhamnogalacturonan esterase [Amino acid transport and metabolism]
- yesU (BSU_07030): unknown [Function unknown]
- yesV (BSU_07040): unknown [Function unknown]
- yesW (BSU_07050): rhamnogalacturonan lyase, generates oligosaccharides [Amino acid transport and metabolism]
- yesX (BSU_07060): rhamnogalacturonan lyase, degrades oligo- to disaccharides
- yesY (BSU_07070): unknown [Amino acid transport and metabolism]
- yesZ (BSU_07080): beta-galactosidase [Carbohydrate transport and metabolism]
- yetA (BSU_07090): putative exo-rhamnogalacturonan lyase [Function unknown]
- lplA (BSU_07100): unknown [Carbohydrate transport and metabolism]
- lplB (BSU_07110): unknown [Carbohydrate transport and metabolism]
- lplC (BSU_07120): unknown [Carbohydrate transport and metabolism]
- yetM (BSU_07230): FAD-dependent monooxygenase [Energy production and conversion]
- yfmN (BSU_07410): unknown
- yfkQ (BSU_07790): part of the [[protein|7CE0CAF27B1C0F507E783B8B80622270B00634FD]]-[[protein|B7EEC1910715507596734540D24B3C93B4B7065F]]-[[protein|7A62875A659B9F0967C392F38895D9E15A29D559]] germinant receptor
- yfiG (BSU_08260): D-chiro-inositol transport protein
- yfiH (BSU_08270): unknown [Carbohydrate transport and metabolism]
- lnrL (BSU_08310): [SW|ABC transporter] (ATP-binding protein) [Defense mechanisms]
- lnrM (BSU_08320): [SW|ABC transporter] (membrane protein) [Defense mechanisms]
- yjzK (BSU_11799): unknown
- yjgB (BSU_12150): unknown [Function unknown]
- uxaC (BSU_12300): glucuronate isomerase (D-glucuronate, D-galacturonate) [Carbohydrate transport and metabolism]
- yjmB (BSU_12310): unknown [Carbohydrate transport and metabolism]
- yjmF (BSU_12350): unknown [Lipid transport and metabolism]
- exuT (BSU_12360): hexuronate transporter [Carbohydrate transport and metabolism]
- uxaB (BSU_12380): tagaturonate reductase [Carbohydrate transport and metabolism]
- BSU_12875: hypothetical protein
- ykcB (BSU_12880): unknown [Cell wall/membrane/envelope biogenesis]
- ykzE (BSU_13510): unknown [Function unknown]
- ykvI (BSU_13710): unknown [Function unknown]
- sr1 (BSU_14629): small regulatory RNA, regulatory peptide
- yndE (BSU_17760): part of the [[protein|AE28299B0F274B189DD90554A5A4F7B9A9479B60]]-[[protein|B14179D0EF5D3493E5CDB8E15378A5088B4FFD10]]-[[protein|2211659780DEC3F4131B127E68EEF626534DF4BE]] germinant receptor [Intracellular trafficking and secretion]
- yndF (BSU_17770): part of the [[protein|AE28299B0F274B189DD90554A5A4F7B9A9479B60]]-[[protein|B14179D0EF5D3493E5CDB8E15378A5088B4FFD10]]-[[protein|2211659780DEC3F4131B127E68EEF626534DF4BE]] germinant receptor [Function unknown]
- yoaO (BSU_18680): unknown
- BSU_19745: conserved hypothetical protein
- yosK (BSU_20090): unknown
- yorY (BSU_20210): unknown
- yoqR (BSU_20540): unknown
- yopZ (BSU_20710): unknown
- yonP (BSU_21030): unknown
- polY2 (BSU_23710): translesion synthesis (TLS-) DNA polymerase Y2
- yqjC (BSU_23930): unknown [Amino acid transport and metabolism]
- yqhR (BSU_24480): unknown [Function unknown]
- comGG (BSU_24670): minor pseudopilin
- comGF (BSU_24680): DNA transport machinery
- comGE (BSU_24690): minor pseudopilin [Intracellular trafficking and secretion]
- comGC (BSU_24710): major pseudopilin [Intracellular trafficking and secretion]
- comEA (BSU_25590): membrane DNA receptor [Replication, recombination and repair]
- yqcE (BSU_25930): unknown
- yqbT (BSU_25980): unknown
- yqbS (BSU_25990): unknown
- yqbR (BSU_26000): unknown
- yqbQ (BSU_26010): unknown
- yqbP (BSU_26020): unknown
- yqbN/2 (BSU_26040): unknown
- yqbK (BSU_26075): unknown
- yqzN (BSU_26089): unknown
- yqbG (BSU_26120): unknown [Function unknown]
- yqaK (BSU_26280): unknown [Replication, recombination and repair]
- yqaJ (BSU_26290): unknown [Replication, recombination and repair]
- yqaI (BSU_26300): unknown
- BSU_26305: hypothetical protein; skin element
- yqaH (BSU_26310): unknown
- yqaG (BSU_26320): unknown
- BSU_26399: hypothetical protein
- yrkF (BSU_26530): unknown [Post-translational modification, protein turnover, and chaperones]
- yrkE (BSU_26540): unknown [Post-translational modification, protein turnover, and chaperones]
- yrzP (BSU_27009): unknown
- comC (BSU_28070): processing protease [Cell motility]
- araP (BSU_28740): -1,5-arabinooligosaccharide [SW|ABC transporter] (integral membrane protein) [Carbohydrate transport and metabolism]
- araD (BSU_28780): L-ribulose-phosphate 4-epimerase [Carbohydrate transport and metabolism]
- yteV (BSU_30080): sporulation protein [Function unknown]
- yteT (BSU_30100): unknown [Function unknown]
- yteS (BSU_30110): unknown [Carbohydrate transport and metabolism]
- yteR (BSU_30120): galacturonyl hydrolase, catalyses intracellular degradation of disaccharides generated by [[protein|217BAA94FB926CDA7CA8800BC6B08371792CEE31]] [Carbohydrate transport and metabolism]
- yteP (BSU_30135): polygalacturonan and rhamnogalacturonan [SW|ABC transporter] (transmembrane lipoprotein)
- ytjA (BSU_30680): hemolysin [Function unknown]
- ythA (BSU_30710): cytochrome bd2, menaquinol oxidase (7:1 protons) [Energy production and conversion]
- BSU_32539: hypothetical protein
- sigO (BSU_33230): co-sigma factor with [[protein|AE8D4F07EFB17DA727D80229C3E72075928AA352]] [Transcription]
- yvrJ (BSU_33239): unknown [Function unknown]
- yvaC (BSU_33550): unknown [Function unknown]
- yvzC (BSU_33650): unknown [Transcription]
- araE (BSU_33960): L-arabinose permease
- yvfS (BSU_34080): [SW|ABC transporter] (transmembrane subunit) [Defense mechanisms]
- yvfR (BSU_34090): [SW|ABC transporter] (ATP-binding protein) [Defense mechanisms]
- ganB (BSU_34120): endo-1,4-beta-galactosidase [Carbohydrate transport and metabolism]
- slrR (BSU_34380): transcriptional regulator ([SW|Xre family]), [[protein|C17C296F3EB2E106C380E3B5D784F3FA63F4C9B7]] antagonist [Transcription]
- levB (BSU_34460): endolevanase [Carbohydrate transport and metabolism]
- mdxG (BSU_34590): maltodextrin [SW|ABC transporter], permease
- ywmF (BSU_36680): unknown [Function unknown]
- ywjD (BSU_37200): UV-damage-endonuclease [Replication, recombination and repair]
- scoA (BSU_38990): succinyl CoA:3-oxoacid CoA-transferase (subunit A) [Lipid transport and metabolism]
- hbuT (BSU_39000): transporter for 3-hydroxybutyrate [Amino acid transport and metabolism]
- yxzL (BSU_39339): unknown
- yxeJ (BSU_39530): unknown
- yyzH (BSU_40529): unknown
- yyzL (BSU_40579): unknown
- yyaD (BSU_40940): sporulation protein [Function unknown]

Category: Carbon Metabolism
